# Peyer's patch development (GO:0048541)

Organism: Mus musculus
Source: miEAA, GO Annotations indirect mature

microRNAs (26):
mmu-miR-124-3p mmu-miR-129-5p mmu-miR-135a-2-3p mmu-miR-181a-5p mmu-miR-182-5p mmu-miR-190a-5p mmu-miR-205-5p mmu-miR-206-3p mmu-miR-211-5p mmu-miR-31-5p mmu-miR-329-3p mmu-miR-340-5p mmu-miR-344d-3p mmu-miR-344e-3p mmu-miR-344f-3p mmu-miR-362-3p mmu-miR-362-5p mmu-miR-410-3p mmu-miR-466f-3p mmu-miR-466l-3p mmu-miR-467f mmu-miR-582-5p mmu-miR-669f-3p mmu-miR-712-5p mmu-miR-7b-5p
mmu-miR-96-5p
